GO term: actin filament binding
Species: Bos taurus
Database: Gene Ontology annotations
Description: Binding to an actin filament, also known as F-actin, a helical filamentous polymer of globular G-actin subunits.
Identifier: GO:0051015
Synonyms: F-actin binding
Parent terms: is a actin binding; is a protein-containing complex binding
Aspect: molecular function
Evidence codes: IBA biological aspect of ancestor; IDA direct assay; IEA electronic annotation; IPI physical interaction; ISS sequence or structural similarity

Genes annotated directly (18):
- WDR1 (WD repeat domain 1): enables, IBA; ISS
- FSCN2 (fascin actin-bundling protein 2, retinal): enables, IEA; ISS; IBA
- AMOTL2 (angiomotin like 2): enables, IEA; ISS
- ARPC3 (actin related protein 2/3 complex subunit 3): contributes to, IBA
- VIL1 (villin 1): enables, IEA; ISS; IBA
- BLOC1S6 (biogenesis of lysosomal organelles complex 1 subunit 6): enables, ISS; IEA
- ANXA6 (annexin A6): enables, IPI with UniProtKB:P68135 PMID:1423665
- ARPC2 (actin related protein 2/3 complex subunit 2): contributes to, IEA | enables, IBA
- ABITRAM (actin binding transcription modulator): enables, IEA; ISS; IBA
- ACTR3 (actin related protein 3): contributes to, IBA
- MYO10 (myosin X): enables, IDA PMID:10984435; IDA PMID:15705568; IBA
- CYFIP1 (cytoplasmic FMR1 interacting protein 1): enables, IDA PMID:9417078
- ACTN1 (actinin alpha 1): enables, IDA PMID:153745; IBA
- ARPC5 (actin related protein 2/3 complex subunit 5): contributes to, IEA
- SCIN (scinderin): enables, IDA PMID:2153078; IEA; IBA
- MYL12A (myosin, light chain 12A, regulatory, non-sarcomeric): contributes to, IDA PMID:24072716
- ACTR2 (actin related protein 2): contributes to, IBA
- MYH14 (myosin heavy chain 14): contributes to, IEA | enables, IEA

Genes annotated directly: enables, IEA (46):
ABL1 AJUBA CDK5R1 CTNNAL1 EFHD2 EGFR FERMT1 FLII FLNB FLNC FMNL1 FSCN1 FSCN3 GJB6 HIP1R IQGAP2 KBTBD13 KPTN LCP1 LIMA1 LOC132342139 LUZP1 MAP1S MISP MYH11
MYH13 MYH15 MYH3 MYH6 MYH7B MYO18A MYO6 MYO7A NEB NEXN NRAP PHPT1 PKNOX2 SHROOM1 SHROOM3 SHROOM4 SYNE3 TLN1 TLN2 TNNI3 VCL

Genes annotated directly: enables, IBA (35):
CNN2, ESPN, CAPZA1, CNN1, SPTA1, CAPZB, CORO2A, TAGLN2, GAS2L3, CLMN, MYO9B, ACTN4, ADD3, LIMD2, COTL1, MARCKSL1, EHBP1L1, CORO7, TWF1, A0A3Q1LKJ1, TMEM201, RCSD1, DMTN, CORO2B, CAPZA2,
CNN3, PPP1R9B, MICALL1, ARPC4, MYO18B, TPM3, GAS2L1, FMNL2, SPTBN4, TAGLN3

Genes annotated directly: enables, IBA; IEA (12):
- TULP1 (TUB like protein 1)
- MARCKS (myristoylated alanine rich protein kinase C substrate)
- ACTN3 (actinin alpha 3)
- LASP1 (LIM and SH3 protein 1)
- CORO1A (coronin 1A)
- CORO1B (coronin 1B)
- ACTN2 (actinin alpha 2)
- SPTB (spectrin beta, erythrocytic)
- XIRP2 (xin actin binding repeat containing 2)
- ITPRID2 (ITPR interacting domain containing 2)
- ESPNL (espin like)
- ADD2 (adducin 2)

Genes annotated directly: enables, IEA; IBA (19):
PLS3, MYH10, CTNNA1, AVIL, VILL, MYH7, MYH2, PLS1, MYH8, SVIL, MYH1, GSN, MYH9, MYH4, NEBL, ERMN, SHROOM2, CAPG, CTNNA3

Genes annotated directly: enables, ISS; IBA (8):
AIF1 CFL1 CFL2 DBNL DSTN GAS2L2 TPM1 TPM2

Genes annotated directly: enables, ISS (4):
SLC6A4, MYO1D, PICK1, EZR
